Organism: Danio rerio
Source: Gene Ontology annotations
Aspect: molecular function
Evidence codes: IEA electronic annotation

Genes annotated directly (2):
- dnase1l1 (deoxyribonuclease 1 like 1): enables, IEA
- dnase1l4.1 (deoxyribonuclease 1 like 4, tandem duplicate 1): enables, IEA

Further genes annotated to more specific terms (35):
- meiob (meiosis specific with OB-fold)
- pole (polymerase (DNA directed), epsilon)
- dclre1b (DNA cross-link repair 1B)
- mre11a
- dna2
- aste1a (asteroid structure-specific endonuclease 1a)
- nme5 (NME/NM23 family member 5)
- fan1
- neil3 (nei-like DNA glycosylase 3)
- xrcc5 (X-ray repair complementing 5)
- tatdn1 (TatD DNase domain containing 1)
- fen1 (flap structure-specific endonuclease 1)
- rad9a (RAD9 checkpoint clamp component A)
- rag1 (recombination activating 1)
- polb (polymerase (DNA directed), beta)
- nthl1 (nth-like DNA glycosylase 1)
- zgc:110269 (zgc:110269)
- dclre1a (DNA cross-link repair 1A (PSO2 homolog, S. cerevisiae))
- exo1 (exonuclease 1)
- ogg1 (8-oxoguanine DNA glycosylase)
- plex9.2 (PML-like exon 9.2)
- dicer1 (dicer 1, ribonuclease III)
- mus81 (MUS81 structure-specific endonuclease subunit)
- ercc5 (ERCC excision repair 5, endonuclease)
- exo5 (exonuclease 5)
- slx1b (structure-specific endonuclease subunit SLX1B)
- tatdn3 (TatD DNase domain containing 3)
- apex1 (apurinic/apyrimidinic endodeoxyribonuclease 1)
- dclre1c (DNA cross-link repair 1C, PSO2 homolog (S. cerevisiae))
- aplf (aprataxin and PNKP like factor)
- dnase2b (deoxyribonuclease 2 beta)
- xrcc6 (X-ray repair cross complementing 6)
- rad9b (RAD9 checkpoint clamp component B)
- rag2 (recombination activating gene 2)
- polg (polymerase (DNA directed), gamma)

GO term: DNA nuclease activity
Catalysis of the cleavage of ester linkages within deoxyribonucleic acid.
Identifier: GO:0004536
Synonyms: deoxyribonuclease activity
Parent terms: is a nuclease activity; is a catalytic activity, acting on DNA
Child terms with annotated genes: DNA endonuclease activity (25); DNA exonuclease activity (16)
